# cone matrix sheath

Organism: Mus musculus
Source: Gene Ontology annotations
Aspect: cellular component
Evidence codes: IBA biological aspect of ancestor

A biochemically and structurally distinct domain of the retinal interphotoreceptor matrix that is specifically associated with cone photoreceptor cell inner and outer segments.

Genes annotated directly (1):
- Rbp3 (retinol binding protein 3, interstitial): is active in, IBA

Identifier: GO:0090658
Parent terms: is a cellular anatomical structure; part of interphotoreceptor matrix
